Organism: Caenorhabditis elegans
Source: Gene Ontology annotations
Aspect: molecular function
Evidence codes: IBA biological aspect of ancestor; IEA electronic annotation

Genes annotated directly (1):
- sqv-1 (UDP-glucuronate decarboxylase): enables, IEA; IBA

Genes annotated directly: enables, IEA (13):
- F54C8.1 (putative 3-hydroxyacyl-CoA dehydrogenase F54C8.1)
- F21C10.10 (3-hydroxyacyl-CoA dehydrogenase NAD binding domain-containing protein)
- sir-2.4 (NAD-dependent protein deacetylase sir-2.4)
- B0272.3 (putative 3-hydroxyacyl-CoA dehydrogenase B0272.3)
- hacd-1 (3-hydroxyacyl-CoA dehydrogenase)
- ech-8 (Enoyl-CoA Hydratase)
- sir-2.1 (NAD-dependent protein deacetylase sir-2.1)
- Y71F9B.9 (3-hydroxyacyl-CoA dehydrogenase)
- ech-1.2 (Trifunctional enzyme subunit alpha, mitochondrial)
- ech-1.1 (Trifunctional enzyme subunit alpha, mitochondrial)
- sir-2.3 (NAD-dependent protein deacylase sir-2.3)
- ech-9 (Enoyl-CoA Hydratase)
- sir-2.2 (NAD-dependent protein deacylase sir-2.2)

GO term: NAD+ binding
Binding to the oxidized form, NAD, of nicotinamide adenine dinucleotide, a coenzyme involved in many redox and biosynthetic reactions.
Identifier: GO:0070403
Synonyms: NAD (oxidized) binding; oxidized NAD binding; oxidized nicotinamide adenine dinucleotide binding
Parent terms: is a anion binding; is a NAD binding
